GO term: cAMP binding
Species: Candidozyma auris
Database: Gene Ontology annotations
Description: Binding to cAMP, the nucleotide cyclic AMP (adenosine 3',5'-cyclophosphate).
Identifier: GO:0030552
Synonyms: 3',5' cAMP binding; 3',5'-cAMP binding; adenosine 3',5'-cyclophosphate binding; cyclic AMP binding
Parent terms: is a cyclic nucleotide binding; is a adenyl ribonucleotide binding; is a anion binding
Aspect: molecular function
Evidence codes: IEA electronic annotation

Genes annotated directly (1):
- BCY1 (cAMP-dependent protein kinase regulatory subunit BCY1): enables, IEA
